# TRIFLUSAL

Organism: Homo sapiens
Source: Probes & Drugs

Targets (9):
- ALDH1A1 (aldehyde dehydrogenase 1 family member A1): biochemical pActivity 4.8
- CYP2C19 (cytochrome P450 family 2 subfamily C member 19): biochemical pActivity 5.4
- HPGD (15-hydroxyprostaglandin dehydrogenase): biochemical pActivity 4.85
- HSD17B10 (hydroxysteroid 17-beta dehydrogenase 10): biochemical pActivity 4.9
- KDM4E (lysine demethylase 4E): biochemical pActivity 4.8
- NFKB1 (nuclear factor kappa B subunit 1): antagonist
- NOS2 (nitric oxide synthase 2): agonist
- PDE10A (phosphodiesterase 10A): antagonist
- PTGS1 (prostaglandin-endoperoxide synthase 1): antagonist
